Organism: Candida albicans SC5314
Source: Gene Ontology annotations
Aspect: biological process
Evidence codes: IBA biological aspect of ancestor

Genes annotated directly: involved in, IBA (6):
CAALFM_C405250WA CAALFM_C406430CA CAALFM_CR03860CA OMA1 PIM1 YME1

Further genes annotated to more specific terms (5):
CAALFM_C109840CA CAALFM_C600170CA CAALFM_CR09750CA YDJ1 YUH2

GO term: protein quality control for misfolded or incompletely synthesized proteins
The chemical reactions and pathways resulting in the breakdown of misfolded or attenuated proteins.
Identifier: GO:0006515
Synonyms: degradation of misfolded or incompletely synthesized proteins; misfolded or incompletely synthesized protein breakdown; misfolded or incompletely synthesized protein catabolic process; misfolded or incompletely synthesized protein catabolism; misfolded or incompletely synthesized protein degradation; protein quality control (PQC)
Parent terms: is a protein catabolic process
Child terms with annotated genes: nuclear protein quality control by the ubiquitin-proteasome system (1); cytoplasm protein quality control (4)
